angiostatin binding
Canis lupus familiaris, Gene Ontology annotations

Binding to angiostatin, a proteolytic product of plasminogen or plasmin containing at least one intact kringle domain, and which is an inhibitor of angiogenesis.

Identifier: GO:0043532
Parent terms: is a protein binding
Aspect: molecular function
Evidence codes: IEA electronic annotation

Genes annotated directly (2):
- ATP5IF1 (ATP synthase inhibitory factor subunit 1): enables, IEA
- AMOT (angiomotin): enables, IEA
